Organism: Homo sapiens
Source: CellMarker 2.0
Tissue: Skeletal muscle
Condition: normal

Marker genes (2):
- COL2A1 (collagen type II alpha 1 chain): experiment (PMID 32396864)
- SOX9 (SRY-box transcription factor 9): experiment (PMID 32396864)

Cell type: Chondrocyte, Skeletal muscle
Cell Ontology: CL:0000138
Papers: A Human Skeletal Muscle Atlas Identifies the Trajectories of Stem and Progenitor Cells across Development and from Human Pluripotent Stem Cells. Cell stem cell 2020 (PMID 32396864)
